# putrescine biosynthetic process

Organism: Caenorhabditis elegans
Source: Gene Ontology annotations
Aspect: biological process
Evidence codes: IBA biological aspect of ancestor; IDA direct assay; IEA electronic annotation

The chemical reactions and pathways resulting in the formation of putrescine, 1,4-diaminobutane; putrescine can be synthesized from arginine or ornithine and is the metabolic precursor of spermidine and spermine.

Genes annotated directly (1):
- odc-1 (Ornithine decarboxylase): involved in, IDA PMID:7498733; IBA; IEA

Shown not to apply (1):
- azin-1 (AntiZyme INhibitor;Antizyme inhibitor 1;BRCA1): involved in, IBA

Identifier: GO:0009446
Synonyms: putrescine anabolism; putrescine biosynthesis; putrescine formation; putrescine synthesis
Parent terms: is a polyamine biosynthetic process; is a putrescine metabolic process
